PMC5286794 F1
Homo sapiens, Enrichr library PFOCR Pathways 2023

Study: PMC5286794
Set type: genes read from a pathway figure of a published paper
Resource: https://pfocr.wikipathways.org/

Genes (11):
- APC (APC regulator of Wnt signaling pathway)
- DKK1 (dickkopf Wnt signaling pathway inhibitor 1)
- EED (embryonic ectoderm development)
- EZH2 (enhancer of zeste 2 polycomb repressive complex 2 subunit)
- HDAC1 (histone deacetylase 1)
- HES1 (hes family bHLH transcription factor 1)
- LRP5 (LDL receptor related protein 5)
- LRP6 (LDL receptor related protein 6)
- SHH (sonic hedgehog signaling molecule)
- STRAP (serine/threonine kinase receptor associated protein)
- SUZ12 (SUZ12 polycomb repressive complex 2 subunit)
